Disease: opportunistic bacterial infectious disease
Species: Danio rerio
Database: Alliance of Genome Resources disease annotations
Description: A bacterial infectious disease that results in infection by bacteria in individuals whose host defense mechanisms have been compromised.
Identifier: DOID:0050340
Parent terms: is a bacterial infectious disease
Child terms with annotated genes: nocardiosis (5)
Evidence codes: IEA electronic annotation

Associated genes (7):
- akirin1 (akirin 1): implicated via orthology, IEA based on akirin (Dme)
- nfkb2 (nuclear factor of kappa light polypeptide gene enhancer in B-cells 2 (p49/p100)): implicated via orthology, IEA based on Rel (Dme)
- prkn (parkin RBR E3 ubiquitin protein ligase): implicated via orthology, IEA based on park (Dme)
- smarca2 (SWI/SNF related BAF chromatin remodeling complex subunit ATPase 2): implicated via orthology, IEA based on brm (Dme)
- smarca4a (SWI/SNF related BAF chromatin remodeling complex subunit ATPase 4a): implicated via orthology, IEA based on brm (Dme)
- smarcc1b (SWI/SNF related BAF chromatin remodeling complex subunit C1b): implicated via orthology, IEA based on mor (Dme)
- smarcc2 (SWI/SNF related BAF chromatin remodeling complex subunit C2): implicated via orthology, IEA based on mor (Dme)

Further genes annotated to more specific terms (5):
comta, comtb, cxcl8a, cxcl8b.1, cxcl8b.3
